Organism: Homo sapiens
Source: GTRD 20.06 (part 2 of 2)
Method: at least one ChIP-seq meta-cluster of the factor in the promoter, -1000 to +100 bp from the transcription start site

Bound genes, continued:
HEMK1, HERC1, HERC2P2, HEXA, HEXA-AS1, HEXIM2-AS2, HGD, HGS, HHATL, HIBCH, HID1, HIF1AN, HINFP, HINT1, HINT2, HIPK1, HIPK1-AS1, HIVEP2, HLA-V, HMBS, HMGA1, HMGB1, HMGB2, HMMR, HNF4A-AS1,
HNRNPA1, HNRNPC, HNRNPD, HNRNPL, HNRNPLL, HOGA1, HOMER2, HOOK2, HOXA13, HOXC10, HPCAL1, HPD, HPF1, HPS4, HPX, HR, HRAS, HRCT1, HRH3, HS1BP3-IT1, HS3ST2, HSBP1, HSBP1L1, HSCB, HSD17B14,
HSD17B6, HSD17B7P2, HSF2BP, HSF4, HSP90AA1, HSP90AB1, HSPA1A, HSPA2, HSPA2-AS1, HSPA4L, HSPBAP1, HSPBP1, HTR1A, HTR5A, HTRA2, HUS1, HUWE1, HVCN1, IBA57, IBA57-DT, ICAM4-AS1, ICAM5, ICMT, ICMT-DT, ID2-AS1,
ID3, IDH3A, IDH3B, IDH3G, IDUA, IER2, IER3, IFFO2, IFI6, IFITM2, IFNAR1, IFRD1, IFRD2, IFT122, IFT140, IFT20, IFT43, IFT52, IFT56, IFT70B, IFT74, IFT80, IFTAP, IGDCC3, IGF1R,
IGF2BP3, IGFALS, IGHMBP2, IGKV6D-41, IGLV1-40, IGLV1-51, IGLV6-57, IKBKB, IKZF3, IKZF4, IL11RA, IL13RA1, IL1R1, IL1RAP, IL32, IL40, IL4R, IL6ST, IL6ST-DT, ILF3, ILF3-DT, ILK, IMMT, IMPA2, ING1,
ING3, INO80C, INPP1, INSR, INTS10, INTS3, INTS5, INTS6-AS1, INTS7, IP6K1, IP6K2, IPO13, IPPK, IQCH, IQCH-AS1, IQCN, IQGAP2, IQSEC1, IRAG1-AS1, IRAG2, IREB2, IRF3, IRS1, ISCA2, ISG20,
ISG20L2, ISLR2, ISM2, IST1, ISY1, ISY1-RAB43, ITCH, ITFG2-AS1, ITGA1, ITGA3, ITGA5, ITGA7, ITGA9, ITGA9-AS1, ITGAL, ITGAV, ITGB1, ITGB1-DT, ITGB1BP1, ITGB4, ITGB5, ITGB7, ITPR1, ITPRID2, ITSN1,
IYD, IZUMO4, JADE1, JAG1, JAML, JARID2-AS1, JDP2, JKAMP, JOSD1, JOSD2, JPX, JRK, JSRP1, JUP, KALRN, KANK2, KANK3, KANSL1, KANSL3, KAT14, KAT2B, KAT8, KATNA1, KATNBL1, KAZALD1,
KAZALD1-DT, KBTBD4, KBTBD8, KCMF1, KCNAB2, KCNB1, KCNC1, KCND1, KCNH1, KCNH6, KCNIP1-AS1, KCNIP2, KCNIP2-AS1, KCNJ11, KCNK12, KCNQ1OT1, KCNQ2, KCNS2, KCTD11, KCTD14, KCTD19, KCTD3, KCTD5, KCTD6, KDM1A,
KDM3A, KDM3B, KDM4C, KDM4D, KDM5A, KDM5B, KDSR-DT, KHK, KHNYN, KHSRP, KIAA0513, KIAA0825, KIAA1143, KIAA1217, KIAA1586, KIDINS220, KIF11, KIF12, KIF15, KIF16B, KIF20A, KIFBP, KIFC2, KIFC3, KIRREL3,
KIZ, KLB, KLF11, KLF5, KLHDC10, KLHDC3, KLHDC7A, KLHL17, KLHL21, KLHL38, KLHL5, KMT2C, KMT2D, KNTC1, KPNA4, KPTN, KRCC1, KRT13, KRT15, KRT16, KRT18P64, KRT19, KRT7, KRT7-AS, KRT80,
KRT8P12, KRTAP2-3, KRTAP3-1, KRTAP5-5, KRTCAP2, KRTDAP, KSR1, KXD1, KYNU, L3HYPDH, L3MBTL1, LACTB2, LACTB2-AS1, LAMA1, LAMB1, LAMB2, LAMB3, LAMP1, LAMP3, LAMTOR5, LAMTOR5-AS1, LANCL1, LARP1, LARS1, LATS1,
LATS2, LBP, LCORL, LCP2, LCT-AS1, LDHA, LDLRAD4, LDLRAD4-AS3, LEAP2, LEMD1-DT, LEMD2, LEMD3, LENG9, LEPROTL1, LGALS1, LGALS8, LGALSL, LGR4, LGR6, LHFPL4, LHFPL5, LHX3, LIG3, LIMCH1, LIMD1,
LIME1, LIMS2, LIN28B-AS1, LIN54, LIN7A, LINC-PINT, LINC00112, LINC00216, LINC00365, LINC00479, LINC00485, LINC00609, LINC00616, LINC00620, LINC00635, LINC00853, LINC00857, LINC00863, LINC00929, LINC00937, LINC00957, LINC01082, LINC01101, LINC01124, LINC01128,
LINC01145, LINC01234, LINC01260, LINC01275, LINC01285, LINC01350, LINC01409, LINC01426, LINC01484, LINC01511, LINC01547, LINC01549, LINC01586, LINC01600, LINC01623, LINC01739, LINC01767, LINC01775, LINC01776, LINC01806, LINC01823, LINC01829, LINC01831, LINC01843, LINC01844,
LINC01864, LINC01909, LINC01923, LINC01968, LINC01990, LINC02015, LINC02028, LINC02029, LINC02098, LINC02118, LINC02210, LINC02210-CRHR1, LINC02236, LINC02243, LINC02259, LINC02275, LINC02280, LINC02324, LINC02331, LINC02366, LINC02372, LINC02387, LINC02410, LINC02454, LINC02458,
LINC02482, LINC02535, LINC02537, LINC02547, LINC02615, LINC02733, LINC02747, LINC02800, LINC02889, LINC02950, LINC02965, LINC02983, LINC03011, LINC03064, LINC03100, LINC03146, LIPE, LIPT1, LITAFD, LL0XNC01-250H12.3, LLGL2, LMAN1, LMAN1L, LMBR1, LMBRD1,
LMBRD2, LMCD1, LMF1, LMF2, LMNTD2, LMOD1, LMTK1, LNC-LBCS, LNCATV, LNCOC1, LNCTAM34A, LOC100128770, LOC100132857, LOC100419572, LOC100505985, LOC100506474, LOC100507053, LOC100652758, LOC101926948, LOC101927468, LOC101927609, LOC101928450, LOC101928893, LOC101929408, LOC101929609,
LOC102723544, LOC102723834, LOC102724087, LOC105369167, LOC105369187, LOC105370061, LOC105370460, LOC105370777, LOC105371773, LOC105371789, LOC105372165, LOC105372295, LOC105372480, LOC105372988, LOC105373440, LOC105374308, LOC105375070, LOC105376060, LOC105376944, LOC105377134, LOC105377329, LOC107984851, LOC124900193, LOC124900291, LOC124900322,
LOC124900399, LOC124900409, LOC124900436, LOC124900476, LOC124900562, LOC124901405, LOC124902860, LOC124903031, LOC124903567, LOC124904114, LOC124904242, LOC124904613, LOC124904634, LOC124904695, LOC124904769, LOC124905134, LOC124906194, LOC284788, LOC388282, LOC390332, LOC642474, LOC729732, LONP1, LONRF1, LOX,
LPCAT3, LPIN1, LPP, LPXN, LRBA, LRBA-AS1, LRIG1, LRIG3, LRMDA, LRP10, LRP12, LRP1B, LRP2, LRP6, LRPPRC, LRRC15, LRRC28, LRRC36, LRRC37A3, LRRC37B, LRRC51, LRRC56, LRRC57, LRRC71, LRRC75B,
LRRC8A, LRRC8E, LRRC9, LRRD1, LRRTM3, LRTM2, LSAMP, LSM2, LSM4, LSMEM1, LSP1P4, LSR, LTBP1, LTBP3, LTO1, LURAP1L-AS1, LYPD6B, LYPLAL1, LYPLAL1-DT, LYSMD1, LYST, LYZ, LZTR1, MAB21L3, MAB21L4,
MACF1, MACROD1, MACROH2A2, MAD2L1BP, MAF, MAFF, MAFK, MAGI1, MAGOH, MAGOH-DT, MAGOHB, MALAT1, MALSU1, MAMDC2, MAML1, MAMSTR, MAN1A1, MAN2A1, MAN2A2, MAN2C1, MANSC1, MAP1LC3B, MAP2K1, MAP2K2, MAP2K4,
MAP2K6, MAP3K13, MAP3K3, MAP3K4, MAP3K8, MAP4K3-DT, MAP4K4, MAPDA, MAPK11, MAPK14, MAPK1IP1L, MAPK3, MAPK6, MAPK6-DT, MAPK7, MAPK8, MAPK8IP2, MAPKAPK3, MAPKBP1, MAPRE2, MAPRE3, MARCHF4, MARCHF5, MARCHF6, MARCHF6-DT,
MARCHF8, MARF1, MARK4, MARS1, MASP1, MAT2B, MATCAP2, MATN3, MAX, MAZ, MBD2, MBD5, MBD6, MBL2, MBLAC1, MBNL1, MBNL2, MBNL3, MBTD1, MBTPS1, MCC, MCEE, MCF2L, MCHR1, MCM3AP,
MCM4, MCM7, MCM8, MCMBP, MCU, MDN1, MEA1, MEAF6, MECP2, MED1, MED11, MED13, MED15, MED15P9, MED18, MED23, MEF2D, MEGF10, MEGF6, MEI1, MEIS1, MEIS2, MEMO1, MEP1A, MERTK,
METAP1D, METAP2, Metazoa_SRP, METTL15, METTL25, METTL2A, METTL2B, MEX3C, MFNG, MFSD12, MFSD8, MGAT4A, MGAT5, MGRN1, MGST2, MHENCR, MIDN, MIEF1, MIEF2, MIEN1, MIER2, MIER3, MIMT1, MIPEP, MIR100HG,
MIR1245B, MIR130AHG, MIR1322, MIR153-1, MIR1538, MIR1915, MIR1915HG, MIR194-2HG, MIR2113HG, MIR22HG, MIR3131, MIR3161, MIR3180-4, MIR3195, MIR3613, MIR3663, MIR378A, MIR3926-2, MIR3976HG, MIR4317, MIR4435-2HG, MIR4437, MIR4449, MIR4466, MIR4492,
MIR4525, MIR4673, MIR4999, MIR5091, MIR5093, MIR5197, MIR5707, MIR584, MIR587, MIR6068, MIR6081, MIR6090, MIR618, MIR626, MIR6853, MIR7-3, MIR7-3HG, MIR7157, MIR759, MIR7973-1, MIR8059, MIR9-3HG, MIRLET7IHG, MISFA, MITD1,
MIX23, MKRN2, MKS1, MLLT1, MLST8, MLXIP, MMD, MMEL1-AS1, MMP19, MMP7, MNT, MOB1A, MOB3A, MOB4, MOCOS, MOCS2-DT, MOGAT3, MORC3, MORC4, MORN5, MOV10, MPDZ, MPHOSPH10, MPIG6B, MPP1,
MPPE1, MPV17, MPZ, MPZL1, MRE11, MRFAP1, MRFAP1L2, MRGPRG-AS1, MRLN, MROH1, MRPL12, MRPL14, MRPL21, MRPL22, MRPL24, MRPL28, MRPL30, MRPL32, MRPL36, MRPL39, MRPL44, MRPL46, MRPL49, MRPL54, MRPL55,
MRPL9, MRPS12, MRPS14, MRPS15, MRPS2, MRPS22, MRPS24, MRPS25, MRPS27, MRPS31, MRPS31P5, MRPS33, MRPS5, MSANTD2, MSANTD2-AS1, MSANTD3, MSANTD4, MSL3, MSRB1, MST1, MST1R, MT1E, MTA1, MTAP, MTCH2,
MTERF1, MTF2, MTFR2, MTG2, MTHFD1, MTHFD1L, MTHFD2, MTHFD2L, MTIF2, MTLN, MTM1, MTMR12, MTMR2, MTMR9, MTNAP1, MTRF1, MTTP, MTURN, MUC12, MUC12-AS1, MUCL1, MUL1, MUSTN1, MVK, MXD4,
MXI1, MXRA7, MYBL1, MYBPC1, MYCBPAP, MYH7, MYH7B, MYL12-AS1, MYL12A, MYL12B, MYL5, MYL6, MYL6B, MYLK, MYLK3, MYO15A, MYO15B, MYO18A, MYO18B, MYO19, MYO1B, MYO1D, MYO5C, MYO9B, MYORG,
MYRFL, MZT2B, N4BP1, N4BP2, N4BP2L1, NAA25, NAA50, NAB2, NACA, NAE1, NAF1, NAGA, NAGLU, NAMPT, NAMPT-AS1, NANOS2, NAP1L1, NAPA, NAPG, NARS1, NAT1, NAT10, NAT8, NAT9, NATD1,
NBAS, NBN, NBPF19, NBPF25P, NBPF9, NCAPD2P1, NCAPH2, NCBP3, NCKAP1, NCOA2, NCOA4, NCOR1, NCR3LG1, NDC1, NDE1, NDP-AS1, NDST2, NDUFA6, NDUFA6-DT, NDUFA8, NDUFAB1, NDUFAF5, NDUFB10, NDUFB3, NDUFB9,
NDUFC1, NDUFS1, NDUFS2, NDUFS3, NDUFS4, NDUFS6, NDUFV2, NEAT1, NECAB2, NECAB3, NECAP2, NEDD4, NEDD4L, NEK1, NEK5, NEK6, NELFB, NELFCD, NEMF, NEMP1, NES, NETO2, NEU1, NEURL4, NEXN,
NFAT5, NFATC3, NFE2L2, NFIC, NFIX, NFKB2, NFKBIB, NFKBID, NFKBIL1, NFXL1, NFYA, NGEF, NGLY1, NGRN, NHERF2, NHLRC1, NIBAN1, NID1, NIN, NISCH, NKAIN1, NKAIN4, NKAPP1, NKD1, NKIRAS2,
NKTR, NKX3-2, NLN, NLRC4, NLRP12, NLRP14, NME6, NMT1, NMT2, NODAL, NOL6, NOL9, NOMO1, NOMO2, NOMO3, NOP10, NOP14, NOPCHAP1, NORAD, NOTCH2P1, NOTUM, NOX5, NOXA1, NPC1, NPC2,
NPDC1, NPIPB2, NPPA-AS1, NPPB, NPR1, NPY6R, NR0B2, NR1D2, NR1H3, NR1I3, NR2F6, NR4A1, NR4A3, NR6A1, NRAV, NRDE2, NRIP1, NRIP3, NRP1, NRSN2, NRSN2-AS1, NRTN, NSD3, NSFL1C, NSL1,
NSMCE1, NSMCE1-DT, NSMCE3, NSMCE4A, NSUN4, NSUN5, NSUN6, NT5DC2, NT5DC4, NUB1, NUCB1, NUCB2, NUDC, NUDCD2, NUMA1, NUP133, NUP210, NUP58, NUP98, NUS1, NUTM1, NUTM2A-AS1, NUTM2B-AS1, NXN, NYAP1,
OARD1, OAS1, OAZ1, OAZ3, ODAD4, ODAM, OGA, OGDH, OGDHL, OGFR-AS1, OGT, OLFM1, OMA1, OPA1, OPRM1, OPTN, OR2F1, ORAI1, ORC1, ORM1, ORMDL3, OSBP, OSBP2, OSBPL10, OSBPL11,
OSGEPL1, OSGEPL1-AS1, OSGIN1, OSMR, OTOP2, OTUB2, OTUD1, OTUD5, OTUD6B, OTUD6B-AS1, OXCT1, OXSM, OXTR, P2RX4, P2RX6, P3H2, P3H2-AS1, P3H3, PA2G4, PACSIN2, PAFAH1B2, PAIP1P1, PALM, PALMD, PANX1,
PAPSS1, PAQR4, PAQR9, PAQR9-AS1, PARAIL, PARD6B, PARG, PARL, PARN, PARP1, PARP11, PARP2, PART1, PASK, PATJ, PATL2, PAWR, PAX8, PAXBP1-AS1, PBRM1, PBX1, PBX2, PBX3, PCBD2, PCBP1-AS1,
PCBP2, PCCA, PCDH1, PCDH10, PCDH15, PCDHA7, PCDHB10, PCDHB13, PCDHGA1, PCDHGB1, PCGF1, PCGF5, PCLAF, PCNP, PCNX1, PCNX4, PCNX4-DT, PCP4, PCSK1, PCSK1N, PCSK9, PCYT1A, PCYT1B, PDCD11, PDCD6,
PDCD6IPP2, PDCD7, PDE4C, PDE4D, PDE4DIP, PDE6D, PDE7A, PDE7B-AS1, PDE8A, PDE9A, PDGFB, PDGFRB, PDGFRL, PDHB, PDIA3, PDIA5, PDK2, PDK4, PDLIM1, PDLIM2, PDPR, PDPR2P, PDS5A, PDS5B, PDSS1,
PDSS2, PDXDC2P-NPIPB14P, PDXK, PDXP, PDYN-AS1, PDZK1IP1, PEBP1, PECR, PEG3, PELATON, PEMT, PEPD, PERM1, PERP, PEX11B, PEX12, PEX19, PEX3, PFDN5, PFKFB3, PFKFB3-AS1, PFKFB4, PFKL, PFKM, PFN1,
PFN2, PGAP2, PGAP4, PGBD5, PGC, PGK1, PGRMC2, PHACTR1, PHACTR2, PHACTR4, PHB1, PHC2, PHF20L1, PHF3, PHF7, PHKA2, PHKB, PHKG2, PHLDB1, PHLDB2, PHLPP1, PHOSPHO1, PHOSPHO2, PI4K2A, PI4K2B,
PIAS1, PIERCE1, PIEZO1, PIGA, PIGB, PIGBOS1, PIGC, PIGK, PIGS, PIGW, PIK3C2A, PIK3C3, PIK3CA, PIK3IP1, PIK3R1, PIK3R4, PIM1, PIP4K2B, PIP4P2, PIP5K1B, PIPOX, PISD, PITRM1, PITX3, PIWIL2,
PJVK, PKD1L2, PKD1P6, PKD2, PKHD1L1, PKLR, PKM, PKP4, PLA2G12B, PLA2G2A, PLAA, PLAAT5, PLAC8, PLAT, PLCB4, PLCL1, PLCXD2, PLEKHA8, PLEKHG1, PLEKHG2, PLEKHG3, PLEKHG5, PLEKHH1, PLEKHH2, PLEKHO2,
PLG, PLIN2, PLK2, PLPP6, PLPP7, PLPPR1, PLS3-AS1, PLSCR5, PLXDC1, PLXNB1, PMEL, PMPCA, PMS2P3, PMS2P7, PNKD, PNO1, PNPLA2, PNPLA6, PNPLA8, PNRC1, POC1A, POFUT2, POFUT3, POFUT4, POGK,
POGZ, POLA1, POLDIP2, POLE, POLE2, POLE3, POLE4, POLG, POLM, POLR1G, POLR2C, POLR2E, POLR2H, POLR2J, POLR2K, POLR3GL, POLRMT, POM121, POM121L2, POMGNT2, POMT1, POMT2, POP4, POR, POT1,
POTEF, POU6F1, POU6F2, PPA2, PPFIA3, PPFIBP1, PPHLN1, PPIAP68, PPIB, PPIH, PPIL4, PPM1B, PPM1G, PPM1H, PPM1J, PPM1K, PPM1K-DT, PPM1M, PPP1CC, PPP1R11, PPP1R13L, PPP1R14B, PPP1R14B-AS1, PPP1R1C, PPP1R21,
PPP1R3C, PPP1R3E, PPP1R42, PPP1R7, PPP1R9A, PPP2CB, PPP2R5A, PPP3CB, PPP3CB-AS1, PPP4R3B, PPP4R3B-DT, PPP6R1, PPP6R3, PPRC1, PPT2, PPTC7, PRAG1, PRAME, PRAME-AS, PRCC, PRDM11, PRDX3, PRELID1, PRELID2, PRELID3A,
PREPL, PREX1, PRICKLE2-AS3, PRICKLE3, PRIM1, PRIM2, PRKAA1, PRKACA, PRKCA, PRKCE, PRKCH, PRKCI, PRKDC, PRKG1-AS1, PRKG2-AS1, PRKRA, PRKRIP1, PRLHR, PRLR, PRMT2, PRMT9, PRO1804, PROCA1, PRODH2, PRORSD1P,
PRP4K, PRPF38A, PRPF39, PRPF39-DT, PRPF40A, PRPSAP2, PRR11, PRR3, PRR7, PRRC2B, PRRT1, PRRT1B, PRSS22, PRSS23, PRSS27, PRUNE2, PSAPL1, PSCA, PSD3-AS1, PSEN1, PSMA2, PSMA3, PSMA3-AS1, PSMB1, PSMB3,
PSMB4, PSMC5, PSMD1, PSMD14-DT, PSMD3, PSMD9, PSME2P3, PSME3, PSME3IP1, PSME4, PSMG4, PSORS1C1, PSPH, PTCD1, PTCD3, PTDSS2, PTEN, PTGES3, PTGR2, PTHLH, PTK2, PTP4A2, PTPN14, PTPN21, PTPN23,
PTPN23-DT, PTPRA, PTPRF, PTPRG, PTPRJ, PTPRK, PTPRM, PTPRN, PTPRN2, PTPRS, PTRH2, PUM1, PURA, PURB, PURG, PUS10, PWWP2A, PWWP3A, PXDC1, PXMP2, PXN, PYCR2, PYGL, QPCT, QSOX2,
QTGAL, QTMAN, QTRT2, R3HDM2, R3HDM2-DT, RAB10, RAB11B, RAB11B-AS1, RAB11FIP3, RAB14, RAB17, RAB17-DT, RAB18, RAB23, RAB24, RAB27A, RAB30, RAB30-DT, RAB3C, RAB3GAP2, RAB3IL1, RAB4B, RAB5B, RAB7A, RABGAP1L,
RABL2B, RACGAP1, RAD18, RAD21, RAD21-AS1, RAD21L1, RAD23A, RAD23B, RAD54L, RAD9A, RAET1K, RAI1, RAI14, RALGAPA1, RALGAPA1P1, RALGAPB, RALGPS1, RANBP1, RANBP3, RANBP3-DT, RANBP6, RAP1GAP, RAP2A, RAP2C, RAPGEF2,
RAPGEF3, RAPGEF6, RAPGEFL1, RARA, RARG, RARS1, RASGRF1, RASL10B, RASSF7, RB1CC1, RBFOX2, RBM15B, RBM17, RBM19, RBM22, RBM23, RBM25, RBM28, RBM47, RBM4B, RBM7, RBMS1, RBMS2, RBMS3-AS3, RBMX,
RBPJ, RBPJL, RBPMS-AS1, RBSN, RC3H2, RCAN1, RCAN3, RCC1, RCHY1, RCL1, RCN1, RCOR2, RCOR3, RDH11, RECQL5, REPIN1, REPS1, RERE, RERGL, RESF1, RESP18, REV1, REXO4, RFC5, RFESD,
RFK, RFPL2, RFX2, RFX4, RGPD8, RGS14, RGS20, RGS22, RGS3, RGS4, RGS6, RGS9, RHBDF1, RHNO1, RHOBTB3, RHOD, RHOG, RHOJ, RHOT1, RHOT2, RIGI, RILP, RIMOC1, RIN1, RIN2,
RINT1, RIOK3, RIOX1, RIPK2, RIPOR1, RITA1, RLIM, RMDN1, RMND1, RN7SKP114, RN7SKP232, RN7SKP92, RN7SL132P, RN7SL217P, RN7SL3, RN7SL382P, RN7SL430P, RN7SL494P, RN7SL521P, RN7SL648P, RN7SL688P, RN7SL837P, RNA5SP237, RNA5SP282, RNA5SP448,
RNA5SP60, RNASEK, RNASEK-C17orf49, RNF10, RNF103, RNF103-CHMP3, RNF111, RNF113A, RNF123, RNF128, RNF130, RNF141, RNF144B, RNF157-AS1, RNF186, RNF19A, RNF19B, RNF20, RNF207, RNF213-AS1, RNF38, RNF43, RNPC3, RNPC3-DT, RNU1-1,
RNU1-47P, RNU4-1, RNU4-67P, RNU5A-8P, RNU5D-1, RNU6-1020P, RNU6-1102P, RNU6-1106P, RNU6-1154P, RNU6-1158P, RNU6-1191P, RNU6-1236P, RNU6-1290P, RNU6-1327P, RNU6-1328P, RNU6-2, RNU6-285P, RNU6-433P, RNU6-468P, RNU6-559P, RNU6-602P, RNU6-645P, RNU6-728P, RNU6-745P, RNU6-798P,
RNU6-874P, RNU6-883P, RNU6-919P, RNU6-92P, RNU6-957P, RNU7-27P, RNU7-94P, RNVU1-15, RNVU1-19, RNVU1-24, RNVU1-28, RNVU1-7, RNY3P16, RNY4, RNY4P10, RO60, ROBO4, ROCK2, RORA, RORC, RP2, RP9, RPAP2, RPF2, RPH3A,
RPIA, RPL10A, RPL12P45, RPL14P1, RPL18A, RPL21P25, RPL22, RPL22L1, RPL23AP21, RPL23AP82, RPL23AP85, RPL27, RPL27P5, RPL28, RPL29, RPL3, RPL32P3, RPL35AP17, RPL36, RPL36AL, RPL37AP9, RPL41, RPL4P6, RPL6, RPL7AP74,
RPL7P44, RPL9P14, RPL9P32, RPP40, RPPH1, RPRD1B, RPS10, RPS10-NUDT3, RPS13, RPS15, RPS15P9, RPS17, RPS18P5, RPS20, RPS20P28, RPS20P29, RPS26, RPS27L, RPS27P28, RPS3A, RPS4XP12, RPS4XP5, RPS4Y1, RPS6, RPS6KA3,
RPS6KB2, RPS7, RPSAP31, RPUSD2, RRAS, RRAS2, RRBP1, RREB1, RRP15, RRP1B, RRP8, RSF1, RSPH10B, RSPH3, RSPO2, RSRC2, RTEL1-TNFRSF6B, RTKN, RTL10, RTL9, RTN4, RTN4R, RTTN, RUBCN, RUFY3,
RUFY4, RUMY2, RWDD1, RWDD3, RWDD3-DT, RXFP3, RXFP4, RXRB, RXYLT1-AS1, S100A13, S100A16, S100PBP, SAA4, SACM1L, SAFB2, SAGE1, SAMD4A, SAMD4B, SAP30BP, SARM1, SARS2, SART1, SASS6, SAT2, SAV1,
SBDS, SBNO1, SBNO2, SCAF11, SCAI, SCAMP1, SCAMP1-AS1, SCAMP3, SCAMP5, SCAND3, SCAND3-AS1, SCAPER, SCARB1, SCARNA16, SCFD1, SCG2, SCG3, SCGB1C2, SCGN, SCMH1-DT, SCML1, SCN2A, SCN3A, SCNN1A, SCNN1G,
SCP2, SCRIB, SCRT1, SCTR-AS1, SCUBE1, SCUBE1-AS1, SCYL3, SDAD1, SDC1, SDC2, SDE2, SDF2, SDHAF3, SDHC, SDK1, SEC13, SEC14L1, SEC16A, SEC22C, SEC23IP, SEC24A, SEC24D, SEC61A1, SEC61A2, SEC62,
SEC63, SEH1L, SEL1L3, SELENOI, SELENOM, SEMA4B, SEMA4C, SEMA4G, SEMA6A, SEMA6B, SEMA7A, SENP1, SENP3, SENP5, SEPTIN1, SEPTIN10, SEPTIN11, SEPTIN5, SEPTIN7P1, SEPTIN7P13, SEPTIN7P2, SEPTIN9, SERGEF, SERINC3, SERP1,
SERPINA1, SERPINA11, SERPINB1, SERPINB8, SERPINE1, SERPINE2, SERPINF1, SERTAD2, SERTAD3, SERTAD3-AS1, SESTD1, SET, SETBP1, SETBP1-DT, SETD1A, SETD5, SETX, SF3A1, SF3A3, SFI1, SFPQ, SFR1, SFT2D3, SFXN3, SGK1,
SGO1, SGPL1, SH2B1, SH3BGRL2, SH3BP1, SH3BP2, SH3BP4, SH3D19, SH3GL1, SH3GLB2, SH3KBP1, SH3PXD2B, SH3TC2, SH3TC2-DT, SH3YL1, SHANK2, SHB, SHBG, SHC2, SHF, SHISA5, SHQ1, SIAH1, SIDT2, SIK2,
SIKE1, SIL1, SIN3A, SINHCAF, SIRT1, SIRT2, SIRT6, SIX5, SKA2, SKI, SKIDA1, SKP1, SKP2, SLBP, SLC10A7, SLC12A1, SLC12A4, SLC13A3, SLC14A2, SLC16A5, SLC16A6, SLC17A2, SLC17A5, SLC17A6, SLC17A7,
SLC17A9, SLC18B1, SLC19A3, SLC1A5, SLC20A2, SLC22A11, SLC22A9, SLC25A10, SLC25A12, SLC25A16, SLC25A18, SLC25A23, SLC25A25, SLC25A36, SLC25A42, SLC25A45, SLC25A51, SLC25A6, SLC26A2, SLC26A4, SLC27A2, SLC27A4, SLC28A2-AS1, SLC2A2, SLC2A3,
SLC2A4, SLC30A9, SLC33A1, SLC34A2, SLC35A3, SLC35B1, SLC35B4, SLC35D2, SLC35E1, SLC35E2B, SLC35F5, SLC36A3, SLC37A3, SLC38A12, SLC38A6, SLC39A1, SLC39A11, SLC39A13, SLC39A3, SLC39A4, SLC39A9, SLC44A1, SLC44A4, SLC45A4, SLC49A4,
SLC4A1AP, SLC4A8, SLC4A8-AS1, SLC51A, SLC5A10, SLC5A4-AS1, SLC60A1, SLC60A2, SLC60A2-DT, SLC66A3, SLC67A1, SLC67A2, SLC6A4, SLC7A11, SLC7A5, SLC7A6, SLC7A7, SLC7A9, SLC9A1, SLC9A5, SLC9C2, SLCO2B1, SLCO4A1, SLCO4A1-AS1, SLF1,
SLFN12, SLIRP, SLMAP, SLX4, SLX9, SMAD3, SMAD3-AS1, SMAD7, SMARCA2, SMARCAL1, SMARCC2, SMARCD2, SMARCD3, SMC3, SMC4, SMG1, SMG1P3, SMG6, SMG8, SMIM13, SMIM19, SMIM29, SMLR1, SMN2, SMNDC1,
SMPD1, SMPD4, SMPDL3B, SMYD4, SNAP25-AS1, SND1-IT1, SNF8, SNHG11, SNHG12, SNHG17, SNHG20, SNHG25, SNHG3, SNHG33, SNHG7, SNORA16A, SNORA26, SNORA50C, SNORA74C-1, SNORD104, SNORD118, SNORD13, SNORD43, SNORD54, SNRNP200,
SNRPB2, SNRPC, SNRPD3, SNRPE, SNRPF, SNRPG, SNTG1, SNU13, SNUPN, SNX1, SNX10, SNX18, SNX19, SNX29, SNX8, SOCS3, SOCS4, SOCS6, SOCS7, SOD1, SORBS2, SORD2P, SORL1, SORT1, SOWAHB,
SOWAHC, SOX12, SOX13, SOX5, SOX6, SOX9-AS1, SP100, SP2, SP5, SPACA5, SPACA6, SPACA9, SPAG7, SPAST, SPATA17, SPATA33, SPC25, SPCS1, SPCS3, SPECC1, SPESP1, SPG11, SPHK1, SPIN1, SPIN2B,
SPINK1, SPINK13, SPIRE2, SPMIP4, SPNS1, SPOCD1, SPOCK2, SPOP, SPP1, SPPL2A, SPRED2, SPRY1, SPSB3, SPTB, SPTBN4, SPTLC1, SRARP, SRBD1, SRD5A3-AS1, SREBF1, SRF, SRGAP2C, SRI, SRP68, SRPK1,
SRRD, SRRM1, SRRM3, SRSF3, SRSF4, SRSF7, SRSF9, SS18, SSB, SSBP1, SSH2, SSR2, SSR3, SSR4, SSRP1, SSTR3, SSTR5, SSTR5-AS1, SSUH2, ST3GAL1, ST3GAL2, ST6GAL1, ST7L, STAB1, STAG2,
STAG3L3, STAG3L5P, STAMBP, STARD10, STARD13, STARD9, STAT1, STAT3, STAT4, STAU1, STC2, STEAP1, STEAP2, STEEP1, STIP1, STK10, STMN3, STN1, STPG1, STRADB, STRN4, STS, STUM, STX10, STX17,
STX18, STX18-AS1, STX1A, STXBP4, STXBP6, SUB1, SUDS3, SUGP2, SULF2, SULT1A2, SULT1B1, SULT2A1, SULT2B1, SULT6B1, SUN3, SUPT4H1, SUPT5H, SUPT7L, SUSD2, SVIL, SVOP, SWAP70, SYBU, SYCE3, SYDE1,
SYDE2, SYMPK, SYN1, SYN3, SYNCRIP, SYNDIG1L, SYNJ1, SYNJ2, SYNPO2L-AS1, SYNPR, SYNRG, SYP, SYT14, SYT4, SYT7, SYT8, TAB2, TAB3, TACC2, TACC3, TACR1-AS1, TAF11, TAF13, TAF2, TAF4,
TAF5L, TAF7, TAF9B, TAFA2, TAFA5, TAGLN2, TANGO6, TAS1R1, TASOR, TASOR2, TATDN1, TATDN3, TAX1BP1-AS1, TBC1D13, TBC1D14, TBC1D16, TBC1D19, TBC1D23, TBC1D2B, TBC1D5, TBC1D8, TBCCD1, TBCD, TBL1X, TBL1XR1,
TBP, TBX10, TBX15, TCAIM, TCEANC2, TCF19, TCF24, TCF4, TCF7, TCF7L2, TCFL5, TCTN2, TCTN3, TDP1, TDRD10, TDRD7, TEAD1, TEAD4, TECPR2, TEDC1, TEFM, TEN1, TEN1-CDK3, TENT5B, TESK2,
TEX10, TEX12, TEX2, TEX30, TEX48, TFAM, TFB2M, TFDP1, TFE3, TFEB, TFF1, TFF3, TFPI, TFRC, TGDS, TGFA, TGFBI, TGFBR2, TGFBR3, TGIF1, TGIF2, TGS1, THADA, THAP11, THAP4,
THAP5, THAP6, THBS1, THEM4, THEM6, THNSL1, THOC2, THOC5, THUMPD1, THUMPD2, THYN1, TIFAB-AS1, TIGD2, TIMM10, TIMM22, TIMM23B, TIMMDC1, TINAGL1, TIPE1, TIPIN, TJAP1, TJP1, TJP2, TJP3, TK1,
TKT, TLCD1, TLCD4, TLE3, TLE4, TLK2, TLL2, TLN1, TM2D3, TM4SF1, TM4SF1-AS1, TM9SF1, TM9SF2, TMBIM1, TMBIM6, TMC4, TMC7, TMCC3, TMCO2, TMED10, TMEM101, TMEM106B, TMEM106C, TMEM108, TMEM115,
TMEM120B, TMEM126A, TMEM128, TMEM129, TMEM131L, TMEM135, TMEM139, TMEM141, TMEM144, TMEM160, TMEM167B, TMEM169, TMEM177, TMEM179, TMEM18, TMEM181, TMEM182, TMEM192, TMEM198, TMEM200B, TMEM209, TMEM212, TMEM220, TMEM230, TMEM248,
TMEM253, TMEM255A, TMEM259, TMEM266, TMEM37, TMEM39A, TMEM41A, TMEM43, TMEM44, TMEM45A, TMEM50A, TMEM50B, TMEM59, TMEM59L, TMEM63B, TMEM68, TMEM69, TMEM82, TMEM8B, TMEM9, TMEM94, TMF1, TMPRSS3, TMT1B, TMTC2,
TMX2, TMX2-CTNND1, TMX3, TNFAIP1, TNFRSF10B, TNFRSF14, TNFSF13, TNIP2, TNKS2, TNKS2-DT, TNNT2, TNPO2, TNRC6B, TNRC6C, TNS1, TNS2, TOB1, TOB1-AS1, TOB2, TOGARAM1, TOGARAM2, TOMM20, TOMM22, TOMM40, TONSL,
TOP2B, TOP3B, TOR1A, TOR1B, TOR4A, TP53INP2, TPBG, TPCN1, TPH2, TPM1, TPM4, TPP2, TPRKB, TPST1, TPST2, TPX2, TRABD2B, TRAF2, TRAK2, TRAM1, TRAP1, TRAPPC14, TRAPPC2L, TRAPPC3, TRAV13-1,
TRAV32, TRAV40, TRAV41, TRAV6, TRAV8-6, TRAV9-2, TRBV30, TRGV1, TRGV7, TRIB1, TRIM13, TRIM15, TRIM23, TRIM29, TRIM33, TRIM46, TRIM47, TRIM5, TRIM74, TRIO, TRIOBP, TRIP4, TRIR, TRMO, TRMT10C,
TRMT13, TRMT2A, TRMT5, TRMT6, TRMT61B, TRMU, TRNAU1AP, TRNP1, TRPV2, TRPV3, TRUB1, TSC22D2, TSEN15, TSEN2, TSEN54, TSFM, TSG101, TSGA10, TSHR, TSHZ1, TSKU, TSKU-AS1, TSLIG2, TSN, TSNAX,
TSNAX-DISC1, TSNAX-DT, TSPAN1, TSPAN33, TSPAN4, TSPAN8, TSPEAR-AS1, TSPO, TSPOAP1, TSPYL1, TSPYL2, TSR2, TTC1, TTC13, TTC21A, TTC23L, TTC23L-AS1, TTC27, TTC38, TTC39A, TTC4, TTC7B-AS1, TTF1, TTI2, TTL,
TTLL1, TTLL12, TTLL13, TTLL4, TTR, TUBA3FP, TUBB, TUBB2A, TUBB2B, TUBB8P1, TULP3, TVP23C, TVP23C-CDRT4, TWF2, TWF2-DT, TXNDC11, TXNDC9, TXNL4A, TXNRD2, TYRO3, TYW1, TYW1B, TYW3, U2AF2, U2SURP,
U2SURP-AS1, U91324.1, UAP1, UBA1, UBA2, UBA5, UBA6, UBA6-DT, UBAC1, UBAP2, UBASH3B, UBE2A, UBE2B, UBE2D3, UBE2E3, UBE2G2, UBE2H, UBE2I, UBE2K, UBE2O, UBE2Q2P2, UBE2V1P4, UBE2Z, UBE3A, UBE3D,
UBE4A, UBL7, UBL7-DT, UBR4, UBR5, UBXN1, UBXN4, UCA1, UCHL3, UCHL5, UEVLD, UFC1, UGGT1, UGT2A3, UGT2B11-AS1, ULK4, UMPS, UNC13A, UNC13B, UNC45A, UNC80, UNK, UPF1, UPP2, UQCC1,
UQCC4, UQCC5, UQCRC2, UQCRFS1-DT, URB2, URGCP, URI1, UROS, USF2, USH1G, USP12, USP15, USP22, USP31, USP32, USP37, USP42, USP43, USP48, USP54, USP6NL, USP7, USP8, USP9X, UTP18,
UTP25, UTP4, UTP6, UTS2B, UVSSA, UXT-AS1, VAC14, VAMP7, VAPA, VARS2, VAT1, VCF1, VCL, VCPKMT, VEPH1, VGF, VGLL4, VKORC1L1, VMA12, VMP1, VNN3P, VPS13D, VPS18, VPS28, VPS36,
VPS37B, VPS37D, VPS41, VPS4A, VPS4B, VPS51, VPS53, VPS72, VPS8, VPS9D1, VRK1, VSIG10, VTN, VTRNA1-1, VWA7, VWC2L, WAC, WASH2P, WASHC2A, WASHC4, WBP11, WDFY1, WDHD1, WDPCP, WDR11,
WDR11-DT, WDR18, WDR19, WDR20, WDR25, WDR31, WDR33, WDR38, WDR44, WDR45B, WDR53, WDR59, WDR70, WDR74, WDR81, WDR83, WDR83OS, WDR90, WEE2-AS1, WFDC21P, WHR1, WIPI1, WIZ, WNT5B, WRAP53,
WRN, WRNIP1, WSB2, WSCD1, WTIP, WWC1, WWC2, WWP2, XBP1, XKR4-AS1, XKR9, XPC, XPNPEP1, XPO6, XPOT, XPOTP1, XPR1, XRCC2, XRCC5, XRN1, XXYLT1, XYLB, YAE1, YAE1-DT, YAF2,
YAP1, YARS1, YARS2, YBEY, YBX3, YJU2, YJU2B, YLPM1, YPEL1, YPEL3, YPEL3-DT, YPEL5, YWHAE, YWHAEP7, YWHAQ, YY1, Y_RNA, Z82214.1, Z82244.1, Z82244.2, Z93930.2, Z93930.3, Z97653.1, ZAP70, ZBBX,
ZBED11, ZBED5, ZBED6, ZBTB11, ZBTB12, ZBTB17, ZBTB20, ZBTB22, ZBTB24, ZBTB35, ZBTB38, ZBTB4, ZBTB40, ZBTB41, ZBTB45, ZC2HC1A, ZC3H11A, ZC3H15, ZC3H6, ZC3H7A, ZC3HC1, ZCCHC2, ZCCHC4, ZCCHC8, ZCWPW2,
ZDHHC1, ZDHHC11, ZDHHC18, ZDHHC3, ZER1, ZFAND2A, ZFAND6, ZFHX2, ZFP1, ZFP36L1, ZFP91, ZFR2, ZFYVE16, ZFYVE28, ZGPAT, ZIM2, ZKSCAN1, ZKSCAN7, ZMAT2, ZMIZ1-AS1, ZMPSTE24, ZMYM6, ZMYND11, ZNF112, ZNF12,
ZNF140, ZNF148, ZNF155, ZNF16, ZNF169, ZNF175, ZNF181, ZNF182, ZNF184, ZNF185, ZNF20, ZNF202, ZNF211, ZNF212, ZNF213, ZNF213-AS1, ZNF214, ZNF217, ZNF219, ZNF223, ZNF224, ZNF225, ZNF225-AS1, ZNF227, ZNF234,
ZNF251, ZNF263, ZNF276, ZNF28, ZNF280B, ZNF281, ZNF284, ZNF285, ZNF286B, ZNF3, ZNF30, ZNF324, ZNF324B, ZNF34, ZNF341-AS1, ZNF343, ZNF354A, ZNF385A, ZNF391, ZNF395, ZNF398, ZNF417, ZNF419, ZNF420, ZNF425,
ZNF426, ZNF426-DT, ZNF438, ZNF439, ZNF443, ZNF444, ZNF451, ZNF461, ZNF468, ZNF48, ZNF484, ZNF490, ZNF491, ZNF500, ZNF501, ZNF519, ZNF527, ZNF532, ZNF540, ZNF543, ZNF554, ZNF564, ZNF567, ZNF56P, ZNF57,
ZNF571, ZNF584, ZNF585A, ZNF587B, ZNF589, ZNF594, ZNF594-DT, ZNF605, ZNF609, ZNF610, ZNF611, ZNF621, ZNF623, ZNF624, ZNF638, ZNF658, ZNF670, ZNF670-ZNF695, ZNF684, ZNF69, ZNF695, ZNF696, ZNF709, ZNF724, ZNF749,
ZNF76, ZNF763, ZNF764, ZNF767P, ZNF768, ZNF787, ZNF791, ZNF799, ZNF805, ZNF81, ZNF827, ZNF83, ZNF830, ZNF839, ZNF84, ZNF84-DT, ZNF862, ZNF878, ZNF879, ZNF892, ZNG1E, ZNG1F, ZNHIT1, ZNHIT3, ZNHIT6,
ZNRF3, ZSCAN22, ZSCAN9, ZSWIM4, ZZEF1

Factor: TEAD3 (TEA domain transcription factor 3)
